# hsa-miR-4425

Organism: Homo sapiens
Source: DIANA-TarBase v9

Targets supported by PAR-CLIP (487):
AAK1, ACSL4, ADAM10, ADNP2, AFF1, AGAP1, AGO2, AGO4, AHCY, AHCYL1, AKAP10, AKAP13, AKAP8L, AKIRIN1, AMER1, ANKHD1-EIF4EBP3, ANKIB1, AP1G2, AP3B1, AP3B2, APC, APOBEC3B, AQR, ARFGAP1, ARFGAP2,
ARHGDIB, ARIH1, ARL5B, ARL6IP5, ARL8B, ARPC5, ASH1L, ASPM, ATE1, ATF7, ATG3, ATOSA, ATP11B, ATRX, ATXN1, ATXN1L, BACH1, BAZ2B, BBS10, BLTP3A, BLTP3B, BNIP3L, BRAF, BRD3, BRPF3,
BUB1, C11orf58, C11orf68, CABIN1, CAMK2D, CAMSAP2, CAPRIN1, CAPZA1, CBLL1, CBX1, CBX3, CCDC43, CCDC88A, CCDC91, CCSER2, CCT3, CD164, CD300A, CD53, CDCA7, CDK12, CDK17, CDK6, CDYL, CEP128,
CEP192, CEP250, CEP63, CFAP184, CGGBP1, CHCHD1, CHD1, CHD9, CIAO2A, CLOCK, CLTC, CNOT4, CNOT6, CNOT7, CPEB2, CPEB4, CPNE3, CPOX, CPT1A, CREB1, CRKL, CSE1L, CSNK1E, CSNK2A2, CTNNA1,
CTSZ, CUL3, CUL9, CYC1, CYRIB, DBNL, DCP2, DCTN4, DDHD1, DDX3X, DENND4B, DIS3, DNAJB11, DNAJC16, DOCK10, DRG1, DTX4, DUSP4, DVL3, DYRK1A, E2F8, EAF1, EDF1, EHMT2, EIF2A,
EIF4ENIF1, EIF4G1, ELAVL1, ELL, ELL2, ELP3, ENSG00000204422, ENSG00000284292, EPB41L2, EPHB1, EPRS1, ERCC6, ERH, ERLIN1, ETAA1, ETF1, ETS1, F8, FAM117A, FAM135A, FAM168B, FAM217B, FASN, FAT3, FBXO11,
FBXO28, FBXO5, FH, FHIP1B, FITM2, FLCN, FLII, FMNL1, FMR1, FNBP4, FOXK1, FOXO1, FRYL, FUBP1, GATC, GLP1R, GLUD1, GNB1, GPI, GPR157, GPR63, GSK3A, GSR, GTF2E1, H2AC13,
H2AZ1, H2BC4, H2BC7, HADHB, HAPSTR1, HERPUD1, HIVEP1, HNRNPF, HNRNPK, HNRNPL, HSP90AB1, HSP90B1, HSPA13, HSPH1, HUWE1, ICAM1, IER3, IFI16, IFIT3, IFT38, IFT80, IL2RG, IL6ST, IMMT, INF2,
INPP1, INPP4A, IRF1, IRF2BP2, ISG20L2, IST1, ITPK1, JMJD6, KANSL1L, KAT6A, KCNC4, KCTD20, KDM4A, KDM5B, KDM6A, KDSR, KIF18A, KIF23, KIF3B, KIF5B, KITLG, KLHL20, KLHL42, KMT2A, KMT2E,
KNTC1, LAMP2, LARP4, LAT2, LCOR, LCORL, LCP1, LIG4, LITAF, LMBRD1, LOC128125822, LRIF1, LRPPRC, LSM2, LYN, MAGED2, MALT1, MAML2, MAP1B, MAP3K2, MAPK1, MARK2, MBNL1, MBTPS1, MED16,
METAP2, MEX3C, MIER3, MKI67, MLEC, MLST8, MMP15, MT-CO1, MT-CO2, MT-CYB, MT-ND1, MTA3, MTCH1, MTHFD2, MTPAP, MTPN, MYT1, NAA10, NACA, NAMPT, NCBP1, NCOA6, NDUFA12, NDUFA7, NDUFS1,
NEDD1, NFAT5, NFE2L1, NOLC1, NR1D2, NR3C1, NSD2, NUCB1, NUDT3, NUF2, NUFIP2, NUP153, NUP43, OAS2, OSBPL3, OTUD4, PAFAH1B2, PALM2AKAP2, PAPOLA, PARP14, PARP8, PBX3, PCBP1, PCNP, PCNX1,
PEA15, PELI1, PEX13, PGM1, PGM2, PIK3C2A, PIK3R1, PITPNC1, PJA2, PLD2, PLD4, PLEK, PLK1, PNPT1, POLDIP2, POLE, POU2AF1, PPM1A, PPM1D, PPP1CB, PPP1CC, PPP3R1, PPP4R3A, PPRC1, PPTC7,
PREPL, PRKAG1, PRKD3, PROSER1, PRPF8, PRR14L, PSMA2, PSMB7, PTAR1, PTK2, PURA, PYHIN1, RAB5B, RABGGTA, RAC2, RAF1, RANBP10, RANBP2, RBBP8, RBM26, RDX, REL, RELCH, RGS10, RHOBTB3,
RICTOR, RINT1, RNF19A, RNF41, ROCK1, RPA1, RPN2, RPS6, RRBP1, RREB1, RSBN1, RSF1, SACS, SAMD8, SAMTOR, SEC24D, SEC62, SECISBP2L, SEPTIN2, SERAC1, SERINC3, SETD5, SETX, SF3A3, SGK1,
SGPP2, SH3TC1, SHOC2, SIX3, SKA2, SKP2, SLAMF1, SLC12A6, SLC15A3, SLC16A7, SLC25A11, SLC25A3, SLC35F5, SLC39A10, SLC7A14, SMAD1, SMAD4, SMC2, SNAPC3, SNX1, SNX25, SOWAHA, SPAG1, SPAG8, SPARC,
SPATA2, SPATS2L, SPECC1, SPPL3, SRC, SRCAP, SRPK2, SRSF11, SSR3, STAM2, STAT3, STAU1, SYNGAP1, TAB2, TAOK1, TBL1X, TET2, TET3, TFRC, TGFBR3, THOC5, TLN1, TLR1, TMED7, TMEM123,
TMEM131, TMEM245, TMEM65, TNFRSF10A, TNFSF13B, TNIK, TNPO2, TNRC6B, TOMM70, TP53INP1, TPD52L2, TRIM33, TRIO, TRIOBP, TRIP12, TRMT10C, TSC22D2, TTC9, TTI1, TUBA1B, TXNDC11, UBE2R2, UBE2W, UBLCP1, UBN1,
UBTD2, UQCRC2, USF3, USP4, VASH2, VEZF1, VPS26C, WAC, WDR76, WIZ, WNT10A, WSB2, YOD1, YTHDF3, YWHAB, ZC3H12C, ZFAND5, ZFP36L1, ZKSCAN5, ZMYM3, ZNF24, ZNF254, ZNF267, ZNF451, ZNF608,
ZNF660, ZNF706, ZNF749, ZNF770, ZNF813, ZNF83, ZNF844, ZNF850, ZNF92, ZNFX1, ZSWIM6, ZYG11B
